Organism: Caenorhabditis elegans
Source: WormBase phenotype annotations

Genes whose perturbation gives this phenotype (4):
- apa-2 (AP-2 complex subunit alpha): (allele) WBPaper00042286
- aptf-2 (Transcription factor aptf-2): (allele) WB:WBVar00241237
- dpy-23 (AP-2 complex subunit mu): (allele) WBPaper00042286
- pix-1 (SH3 domain-containing protein): (allele) WBPaper00038193

Phenotype: head protrusion
Any irregular swelling in discrete regions of the head.
Identifier: WBPhenotype:0000451
Parent terms: is a head morphology variant
